GO0004674 protein serine threonine kinase activity
Rattus norvegicus, miEAA, miRWalk GO mature

microRNAs (11):
- rno-miR-30a-5p
- rno-miR-31a-5p
- rno-miR-30e-5p
- rno-miR-134-5p
- rno-miR-30c-5p
- rno-miR-130a-3p
- rno-miR-24-3p
- rno-miR-290
- rno-miR-30b-5p
- rno-miR-382-5p
- rno-miR-494-3p
